Set: PMC2169177__F10
Species: Homo sapiens
Database: Harmonizome dataset PFOCR Pathway Figure Associations 2024
Description: Schematic view of Ras- and calcineurin-dependent pathways in T cells (Pathway Figure Optical Character Recognition, )
Study: PMC2169177
Link: https://pfocr.wikipathways.org/figures/PMC2169177__F10.html
Set type: pathway
Association: protein-pathway associations extracted from figures in published literature
Measurement: association by literature curation

Genes (8):
- RASGRF2 (Ras protein specific guanine nucleotide releasing factor 2)
- VAV1 (vav guanine nucleotide exchange factor 1)
- SOST (sclerostin)
- CD69 (CD69 molecule)
- RAC1 (Rac family small GTPase 1)
- IL2 (interleukin 2)
- RASGRP1 (RAS guanyl releasing protein 1)
- ZAP70 (zeta chain of T cell receptor associated protein kinase 70)
